Organism: Homo sapiens
Source: Harmonizome dataset GO Biological Process Annotations 2025
Set type: biological process
Association: gene-biological process associations from curated gene annotations
Measurement: association by literature curation

Genes (8):
ALOXE3, ALOX12, ALOX12B, GSTM2, GSTP1, ALOX15B, GSTM1, ALOX15

Set: hepoxilin metabolic process
The chemical reactions and pathways involving hepoxilins, a class of bioactive icosanoids with roles in the regulation of cell physiology. (Gene Ontology, GO_0051121)
Link: http://amigo.geneontology.org/amigo/term/GO:0051121
